polyomavirus
Homo sapiens, Harmonizome dataset GeneRIF Biological Term Annotations

Set type: biological term
Association: gene-biological term associations from literature-supported statements describing functions of genes
Measurement: association by literature curation

Genes (26):
- ITGB5 (integrin subunit beta 5)
- BRD4 (bromodomain containing 4)
- FBXW7 (F-box and WD repeat domain containing 7)
- CD19 (CD19 molecule)
- STMN1 (stathmin 1)
- CD34 (CD34 molecule)
- BRAF (B-Raf proto-oncogene, serine/threonine kinase)
- IRS1 (insulin receptor substrate 1)
- AKT1 (AKT serine/threonine kinase 1)
- NFKB1 (nuclear factor kappa B subunit 1)
- DEFA5 (defensin alpha 5)
- EGFR (epidermal growth factor receptor)
- TLR9 (toll like receptor 9)
- VPS39 (VPS39 subunit of HOPS complex)
- EIF4EBP1 (eukaryotic translation initiation factor 4E binding protein 1)
- RAD51 (RAD51 recombinase)
- PPP4C (protein phosphatase 4 catalytic subunit)
- IKBKG (inhibitor of nuclear factor kappa B kinase regulatory subunit gamma)
- ERP29 (endoplasmic reticulum protein 29)
- NFATC3 (nuclear factor of activated T cells 3)
- PIK3CA (phosphatidylinositol-4,5-bisphosphate 3-kinase catalytic subunit alpha)
- BCL2 (BCL2 apoptosis regulator)
- TMC8 (transmembrane channel like 8)
- MTOR (mechanistic target of rapamycin kinase)
- TMC6 (transmembrane channel like 6)
- RASSF1 (Ras association domain family member 1)
